Organism: Mus musculus
Source: MSigDB 2026.2.Mm, tumour phenotype ontology

Members (25):
Mlh1, Tpx2, B3gnt6, Tmigd1, Msh6, Fpr2, Ptprt, Ctnnb1, Tcf7, Helq, Smad4, Pax6, Tnk1, Nuak2, Men1, Pold1, Trp53inp1, Tlr2, Cdx2, Bub1b, Apc, Dcc, Stk11, Trp53, Pole

Gene list: MPT_INCREASED_INTESTINAL_ADENOMA_INCIDENCE
greater than the expected number of a benign epithelial neoplasm with a glandular organization arising in the small and/or large intestine, occurring in a specific population in a given time period
Exact source: MP:0002404
